Organism: Pseudomonas aeruginosa PAO1
Source: Gene Ontology annotations
Aspect: molecular function
Evidence codes: EXP inferred from experiment; IBA biological aspect of ancestor; IEA electronic annotation; IMP mutant phenotype

Genes annotated directly (6):
- PA0589: enables, IEA; IBA
- PA1209 (hypothetical protein): enables, IEA
- PA2603: enables, IEA
- rhdA: enables, EXP PMID:15522204; IMP PMID:17098912; IEA
- PA2103 (molybdopterin biosynthesis protein MoeB): enables, IBA
- moeB (molybdopterin biosynthesis protein MoeB): enables, IBA

GO term: thiosulfate-cyanide sulfurtransferase activity
Catalysis of the reaction: thiosulfate + hydrogen cyanide = thiocyanate + sulfite + 2 H+.
Identifier: GO:0004792
Parent terms: is a sulfurtransferase activity
